Organism: Mus musculus
Source: miEAA, miRWalk GO mature

microRNAs (5):
mmu-miR-7b-5p, mmu-miR-340-5p, mmu-miR-362-5p, mmu-miR-23b-3p, mmu-miR-9-5p

microRNA set: GO0048505 regulation of timing of cell differentiation
